# spindle assembly (GO:0051225)

Organism: Caenorhabditis elegans
Source: WormEnrichr library GO Biological Process AutoRIF Predicted zscore
Set type: genes predicted for the term from their co-expression with genes already linked to it

Genes (200):
Y24F12A.1, D1044.6, dnsn-1, mcm-7, mex-1, ythc-2, klc-1, gyg-2, set-24, klp-19, gsox-1, hrpk-2, dgtr-1, picc-1, meg-3, mip-2, sumv-1, nos-1, oops-1, glh-3, ari-1.4, nefr-1, hcp-2, C49F5.6, meg-2,
cdk-1, athp-1, pash-1, gpd-1, ced-3, zyg-12, F41G3.6, eri-1, rmh-1, xnd-1, puf-5, orc-1, nmy-2, T07C4.3, nasp-2, plk-1, rad-54.L, citk-2, mre-11, C50F2.2, W06B4.1, F23D12.2, mcm-2, lex-1, rcor-1,
spn-4, orc-4, mex-5, F40F8.11, fem-3, sqv-5, samp-1, gld-3, sep-1, mes-4, hrde-1, C08F8.3, ntl-2.2, msh-6, mcm-4, W03C9.2, lotr-1, npp-10, memi-1, dna-2, F52B5.2, him-17, ufd-3, meg-4, cye-1,
wee-1.3, meg-1, duo-3, puf-7, gla-3, aptf-3, npp-14, rnp-8, mex-6, F26G1.1, zwl-1, dut-1, hira-1, cpg-1, sin-3, ifet-1, H04D03.2, memi-2, spd-2, R119.1, inx-22, rad-51, scc-1, pold-1, cpb-3,
trcs-2, mcm-3, smc-6, hcp-4, ima-1, tim-1, usip-1, ect-2, tbp-1, mip-1, efl-1, pole-1, F46B6.5, C50B6.3, mut-7, mes-1, H31G24.3, T22D1.5, zyg-9, daf-18, Y14H12B.2, hcp-1, mbtr-1, nemp-1, gon-4,
zen-4, hpo-40, gon-14, ergo-1, ima-2, K12D12.5, tdpt-1, ani-1, cbd-1, sun-1, egg-6, R09A8.2, hsr-9, marc-3, glp-1, tbc-2, F14D7.2, snpc-4, egg-3, ints-7, F56C9.6, cdc-25.1, zif-1, brf-1, deps-1,
har-2, wago-1, puf-11, him-1, crml-1, lin-54, exo-3, drsh-1, spt-16, pig-1, memi-3, ctf-4, isw-1, ulp-2, mcm-10, F33E11.3, cyk-4, act-2, czw-1, mig-5, dnj-5, rnr-1, puf-6, hop-1, dscc-1,
C50E3.5, ccep-97, drp-1, snpc-1.2, rga-3, icp-1, imb-2, duo-1, msh-2, K09E3.7, tcab-1, rif-1.1, pid-5, dsb-2, T24D1.2, Y43E12A.3, let-99, wdr-5.3, F31F6.2, npp-8, smc-4, hat-1, pgap-1, C27D9.1, T05F1.2
